Organism: Homo sapiens
Source: Harmonizome dataset COMPARTMENTS Text-mining Protein Localization Evidence Scores
Set type: cellular component
Association: protein-cellular component associations from automated text-mining of biomedical literature
Measurement: association by text-mining

Genes (42):
SLC6A16 SLC6A9 SLC6A13 SLC6A12 SLC6A14 SLC6A18 SLC6A20 SLC6A17 SLC6A15 SLC6A11 SLC6A5 SLC6A8 PTGDR SLC6A3 SLC6A19 PERP SLC6A6 STRN FCN3 INVS VEGFA KDR HAND1 SLC6A2 NOS3
HBA1 HBA2 TREH SLC6A7 HSPA1A IRF6 SLC6A1 TICAM2 CAV1 SLC6A4 GCK OGDH FLT1 FGF2 G6PC1 VWF JUP

Set: sieve plate
A part of the cell wall of a sieve tube member that bears one or more highly specialized sieve areas. (Gene Ontology, GO_0097218)
